# chemical compound accumulation: increased (copper(2+))

Organism: Saccharomyces cerevisiae S288C
Source: Saccharomyces Genome Database phenotype annotations

Genes whose perturbation gives this phenotype (2):
- FET4 (Fet4p): null, classical genetics, minimal defined medium + glucose (2%) | copper(II) chloride , accumulation of copper in both whole cell and cell wall PMID:33800957
- ICS3 (Ics3p): null, classical genetics, mutant accumulates 3-fold more copper than wild type at pH 6.0 PMID:26127016

Parent terms: is a chemical compound accumulation: increased
